Organism: Sus scrofa
Source: Gene Ontology annotations
Aspect: molecular function
Evidence codes: IEA electronic annotation

Genes annotated directly (2):
- ATP2C1 (ATPase secretory pathway Ca2+ transporting 1): enables, IEA
- ATP2C2 (ATPase secretory pathway Ca2+ transporting 2): enables, IEA

GO term: P-type manganese transporter activity
Enables the transfer of a solute or solutes from one side of a membrane to the other according to the reaction: ATP + H2O + Mn2+(in) = ADP + H+ + Mn2+(out) + phosphate.
Identifier: GO:0140613
Parent terms: is a manganese ion transmembrane transporter activity; is a P-type ion transporter activity; is a ATPase-coupled monoatomic cation transmembrane transporter activity
